# adult persistent motor neuron 14-Ib A2

Organism: Drosophila melanogaster
Source: Alliance of Genome Resources curated wild-type expression

Motor neuron of the early adult that develops from the larval VO2 motor neuron (MN14-Ib) in abdominal segment 2. During metamorphosis, it is remodeled to target temporary eclosion muscle VL2, which develops from larval ventral longitudinal 2 (VL2) muscle (muscle 13), rather than ventral oblique 2 (VO2) muscle (muscle 14). This neuron dies shortly after eclosion (Banerjee et al., 2016).

Genes expressed here (1):
- exex (extra-extra): (adult stage, in situ reporter) PMID:27168166; (pharate adult stage P8, in situ reporter) PMID:27168166; 1 more

Identifier: FBbt:00047489
Parent terms: is a lineage NB3-1 primary motor neuron; is a adult persistent motor neuron
